# positive regulation of synaptic vesicle exocytosis (GO:2000302)

Organism: Mus musculus
Source: miEAA, GO Annotations indirect mature

microRNAs (14):
- mmu-let-7b-5p
- mmu-miR-15a-5p
- mmu-miR-17-5p
- mmu-miR-190a-5p
- mmu-miR-24-3p
- mmu-miR-26a-5p
- mmu-miR-30e-5p
- mmu-miR-324-3p
- mmu-miR-340-5p
- mmu-miR-343
- mmu-miR-3473c
- mmu-miR-466l-3p
- mmu-miR-541-5p
- mmu-miR-7b-5p
